Organism: Homo sapiens
Source: Probes & Drugs

Targets (7):
- MAPT (microtubule associated protein tau): biochemical pActivity 4.8
- RORC (RAR related orphan receptor C): biochemical pActivity 4.93
- AMPC: biochemical pActivity 4.15
- RAB9A (RAB9A, member RAS oncogene family): biochemical pActivity 6.25
- NPC1 (NPC intracellular cholesterol transporter 1): biochemical pActivity 5.85
- NPSR1 (neuropeptide S receptor 1): biochemical pActivity 5.0
- KMT2A (lysine methyltransferase 2A): biochemical pActivity 5.2

Compound: PD231505
